Breast_Loi09_19genes_GROWTHFACTORSIGNALING
Homo sapiens, GeneSigDB

Supplementary Table 1-activated growth factor signaling signature

Tissue: Breast
Study organism: Human
Platform: affy_U133A
Source paper: PMID 19552798, S11

Genes (16):
PLEKHB2, STX3, ERBB2, GALE, CFAP251, CNTNAP2, PSMC5, AKR1A1, BIK, CDC6, CYB561, QPRT, GRB7, FHOD1, TCAP, ABCC3
